# Twist1 (twist basic helix-loop-helix transcription factor 1)

Organism: Mus musculus
Source: TransmiR v3, ChIP-seq

Level 1: binding at a predicted promoter (121):
- mmu-mir-717
- mmu-mir-212
- mmu-mir-8115
- mmu-mir-6937
- mmu-mir-7058
- mmu-mir-450a-2
- mmu-mir-7655
- mmu-let-7g
- mmu-mir-7118
- mmu-mir-6973b
- mmu-mir-540
- mmu-mir-6346
- mmu-mir-542
- mmu-mir-7081
- mmu-mir-7076
- mmu-mir-466f-4
- mmu-mir-5135
- mmu-mir-100
- mmu-mir-18b
- mmu-mir-105
- mmu-mir-20b
- mmu-mir-1930
- mmu-mir-135a-1
- mmu-mir-5619
- mmu-mir-665
- mmu-mir-1928
- mmu-mir-6996
- mmu-mir-101c
- mmu-mir-767
- mmu-mir-218-2
- mmu-mir-3966
- mmu-mir-3108
- mmu-mir-7656
- mmu-mir-6921
- mmu-mir-130a
- mmu-mir-1901
- mmu-mir-7012
- mmu-mir-132
- mmu-mir-3083
- mmu-mir-1956
- mmu-let-7a-2
- mmu-mir-7002
- mmu-mir-708
- mmu-mir-6958
- mmu-mir-6927
- mmu-mir-128-1
- mmu-mir-5623
- mmu-mir-363
- mmu-mir-204
- mmu-mir-6963
- mmu-mir-3095
- mmu-mir-3070-1
- mmu-mir-12182
- mmu-mir-7688
- mmu-mir-92a-2
- mmu-mir-1946b
- mmu-mir-6406
- mmu-mir-7b
- mmu-mir-124-3
- mmu-mir-12202
- mmu-mir-7005
- mmu-mir-135b
- mmu-mir-1983
- mmu-mir-7025
- mmu-mir-326
- mmu-mir-106a
- mmu-mir-6922
- mmu-mir-1231
- mmu-mir-450b
- mmu-mir-3092
- mmu-mir-3070-2
- mmu-mir-1247
- mmu-mir-5104b
- mmu-mir-695
- mmu-mir-7048
- mmu-mir-6540
- mmu-mir-6394
- mmu-mir-337
- mmu-mir-760
- mmu-mir-6976
- mmu-mir-6934
- mmu-mir-3104
- mmu-mir-7220
- mmu-mir-6383
- mmu-mir-12203
- mmu-mir-8120
- mmu-mir-1945
- mmu-mir-450a-1
- mmu-mir-339
- mmu-mir-6988
- mmu-mir-7229
- mmu-mir-6992
- mmu-mir-7083
- mmu-mir-7682
- mmu-mir-5616
- mmu-mir-203b
- mmu-mir-1192
- mmu-mir-6982
- mmu-mir-346
- mmu-mir-709
- mmu-mir-6939
- mmu-mir-7687
- mmu-mir-6384
- mmu-mir-19b-2
- mmu-mir-7088
- mmu-mir-7216
- mmu-mir-7086
- mmu-mir-26b
- mmu-mir-3097
- mmu-mir-762
- mmu-mir-6967-1
- mmu-mir-125b-1
- mmu-mir-711
- mmu-mir-1943
- mmu-mir-9-2
- mmu-mir-6956
- mmu-mir-3089
- mmu-mir-5124a
- mmu-mir-184
- mmu-mir-7055
- mmu-mir-874

Level 2: binding at a promoter supported by high-throughput data (88):
mmu-mir-6920, mmu-mir-5106, mmu-mir-19b-1, mmu-mir-678, mmu-mir-3084-1, mmu-mir-367, mmu-mir-8104, mmu-mir-6995, mmu-mir-1190, mmu-mir-7063, mmu-mir-1951, mmu-mir-302a, mmu-mir-1958, mmu-mir-200a, mmu-mir-6994, mmu-mir-6926, mmu-mir-879, mmu-mir-6896, mmu-mir-145a, mmu-mir-211, mmu-mir-1843a, mmu-mir-6374, mmu-mir-1942, mmu-mir-5121, mmu-mir-5128,
mmu-mir-6977, mmu-mir-92a-1, mmu-mir-107, mmu-mir-143, mmu-mir-7061, mmu-mir-6351, mmu-mir-191, mmu-mir-183, mmu-mir-200b, mmu-mir-31, mmu-mir-20a, mmu-let-7a-1, mmu-mir-193a, mmu-let-7d, mmu-mir-5131, mmu-mir-721, mmu-mir-3154, mmu-mir-200c, mmu-mir-9768, mmu-mir-195a, mmu-mir-429, mmu-mir-692-1, mmu-mir-6403, mmu-mir-7659, mmu-mir-141,
mmu-mir-6353, mmu-mir-19a, mmu-mir-214, mmu-mir-497a, mmu-mir-199a-1, mmu-mir-7214, mmu-mir-18a, mmu-mir-375, mmu-mir-182, mmu-mir-6998, mmu-mir-2139, mmu-mir-7021, mmu-mir-6999, mmu-mir-203, mmu-mir-17, mmu-mir-302d, mmu-mir-28a, mmu-mir-574, mmu-mir-7006, mmu-mir-1967, mmu-mir-210, mmu-mir-302b, mmu-mir-3569, mmu-mir-3087, mmu-mir-199a-2,
mmu-mir-7068, mmu-mir-6930, mmu-mir-425, mmu-mir-103-2, mmu-mir-302c, mmu-mir-1947, mmu-mir-96, mmu-mir-6990, mmu-mir-7019, mmu-let-7f-1, mmu-mir-378a, mmu-mir-199b, mmu-mir-8107
